# PMC6547541-13059 2019 1713 MOESM2 ESM.xlsx-Deg DN-Unnamed 35

Organism: Homo sapiens
Source: Enrichr library Rummagene signatures
Set type: gene sets mined from supplementary tables of open-access papers
Resource: https://rummagene.com/

Labelled down (14):
- NFKBIB (NFKB inhibitor beta)
- NOS1 (nitric oxide synthase 1)
- NPAS2 (neuronal PAS domain protein 2)
- PARP10 (poly(ADP-ribose) polymerase family member 10)
- PIM1 (Pim-1 proto-oncogene, serine/threonine kinase)
- PPRC1 (PPARG related coactivator 1)
- RAF1 (Raf-1 proto-oncogene, serine/threonine kinase)
- RFX5 (regulatory factor X5)
- SHC1 (SHC adaptor protein 1)
- SMARCD1 (SWI/SNF related BAF chromatin remodeling complex subunit D1)
- TOB2 (transducer of ERBB2, 2)
- ZBTB16 (zinc finger and BTB domain containing 16)
- ZBTB7A (zinc finger and BTB domain containing 7A)
- ZFHX3 (zinc finger homeobox 3)

Study: PMC6547541
